# LATS2 (large tumor suppressor kinase 2)

Organism: Homo sapiens
Source: KEA3, ARCHS4.coexp library
Content: genes co-expressed with the kinase across public RNA-seq samples

Co-expressed genes (300):
DDR2 OR10Y1P MYOF PXDC1 EMILIN1 NCOR2 CALD1 PTPRM IGF2R IGFBP4 CDH11 PTX3 TGFB1I1 NFE2L1 EMP1 FN1 AJUBA PEAR1 LOXL2 PLXND1 PLXNB2 COL5A2 IRS1 CD151 RAD23B
VEGFC EPHA2 SMAD3 CCN2 CD248 ZDHHC5 PDGFRB CYTH3 IL1R1 JCAD ABL1 CHPF2 ITGB5 GPR176 GNG12 TRIP12 SERPINE1 SLC38A2 LAMB1 NID2 COL6A3 FLNA SH3D19 P3H3 CALU
ADGRA2 HDLBP EIF4G1 PLEC CAV1 ASAP1 TNFRSF10B ITGB1 MCAM FBLN2 CSE1L RAB23 NIBAN2 BCL9L YBX3 SHC1 FKBP10 FKBP9 ACTN1 CDC42BPB ANTXR1 ENG WWC2 TLN1 MMP14
CDH5 CLIC4 SASH1 RHBDF1 CRIM1 EMC2 FBN1 CYBRD1 OR5AP1P TWSG1 FNDC3B NTN4 CAPN2 DOCK1 RAB11FIP5 SERPINH1 ACTN4 SZRD1 PDLIM7 COL4A1 EFEMP2 LASP1 PTPN14 TRAM2 WDR1
SH3PXD2A MXRA8 MYH9 EIF3A BCAR1 DCLRE1C HSPG2 FGF2 CCN1 HEG1 DAG1 FSTL1 MRGPRF MYO1C EPAS1 PRRX1 CHST3 ZYX RAI14 POFUT2 TNFRSF10D CCDC178 LAMC1 GASK1B EVC
MYL9 TFE3 KANK2 TSPAN4 RIC1 CNOT12 SMTN LMO7 SAMD4A MEGF6 TSPAN9 PALM2AKAP2 CREB3L1 NECTIN2 SELENON FILIP1L ZBTB35 KIRREL1 MAFG ARHGAP23 SNX33 FERMT2 SORBS3 FAM43A RCN1
THBS1 ITPRIPL2 CORO1C GAS6 B4GALT5 COL6A1 SKI AMOTL2 ARSJ MYADM TAGLN APLP2 MSRB3 LIMA1 PVR MMP2 COL12A1 LOXL1 PRRG1 IL6ST ZDHHC20 ZNF469 MDFIC GNS EFEMP1
ABCC1 TEAD1 CCDC80 CTNNA1 MRC2 TNS3 GPC1 SETD7 KIF1C SPSB1 DAZL DAB2 SPARC NID1 COL1A1 PXDN LTBP2 PLOD1 AHNAK LAMP1 GPR107 WNT5B RHOQ ITGA11 TEAD3
EHD2 PIK3C3 GREM1 AFAP1 ANKRD52 QSOX1 ZDHHC7 FOSL2 CLMP TRIO SACK1D ADAMTS1 NEK7 TUBB6 AKT1S1 OSMR INPPL1 FOXD1 AFF4 RCN3 DLC1 TPM2 LAMB2 ECE1 VIM
CKAP4 BMP1 MFGE8 TPM4 IQGAP1 ATP13A3 COL6A2 SH3BP4 NT5E RRBP1 ITGAV SUPT6H CAVIN1 BGN ANO6 NOTCH2 TWIST2 ITGA5 VCL CRTAP LTBP1 TIMP2 RBMS2 CDK15 RBMS1
MAFK NDST1 TGFBR2 LRP1 ROBO4 CCND1 SLC9A1 SEPTIN10 GPX8 SNX18 ADAM9 ARHGAP29 KIF13A SEC61A1 RBM46 ADAMTS12 PCDHGB5 GBE1 ARHGEF17 PARVA LAMA4 MICAL2 PIEZO1 ITGBL1 SYDE1
MARVELD1 FLII VASN COL5A1 ERF FRMD6 ADAMTS2 FOXC2 TXNRD1 CLDN12 LZTS2 COL1A2 UBTD1 SLC12A4 DAPK3 CEMIP COL18A1 PTK7 EXT1 IGFBP7 ANXA5 TRIP10 SCARF2 LOX COL4A2
